Structure: neuromuscular junction
Species: Drosophila melanogaster
Database: Alliance of Genome Resources curated wild-type expression
Description: Region of the peripheral nervous system where a motor neuron axon makes synaptic contacts on a target muscle.
Identifier: FBbt:00005142
Synonyms: NMJ
Parent terms: is a cell component; part of peripheral nervous system
Child terms with annotated genes: adult neuromuscular junction (4); embryonic/larval neuromuscular junction (88); NMJ bouton (29); peripheral perisynaptic glial cell (1)

Genes expressed here (28):
- 14-3-3zeta (14-3-3zeta): (larval stage, immunohistochemistry) PMID:9292728
- alphaTub84B (alpha-Tubulin at 84B): (wandering third instar larval stage, immunohistochemistry) PMID:15242610
- alphaTub84D (alpha-Tubulin at 84D): (wandering third instar larval stage, immunohistochemistry) PMID:15242610
- Ank2 (Ankyrin 2): (embryonic stage 16, immunohistochemistry) PMID:18439406; (embryonic stage 17, immunohistochemistry) PMID:18439406
- AP-2alpha (Adaptor Protein complex 2, alpha subunit): (larval stage, immunohistochemistry) PMID:19640479; (larval stage, western) PMID:9285813
- betaTub56D (beta-Tubulin at 56D): (wandering third instar larval stage, immunohistochemistry) PMID:15242610
- betaTub97EF (beta-Tubulin at 97EF): (wandering third instar larval stage, immunohistochemistry) PMID:15242610
- cpx (complexin): (first instar larval stage, in situ reporter) PMID:25294943
- Csp (Cysteine string protein): (larval stage, immunohistochemistry) PMID:8310297
- Dap160 (Dynamin associated protein 160): (third instar larval stage, immunohistochemistry) PMID:23321638; (third instar larval stage, immunohistochemistry) PMID:9668096; 2 more
- EndoA (Endophilin A): (larval stage, immunohistochemistry) PMID:19640479
- Frq1 (Frequenin 1): (adult stage, immunohistochemistry) PMID:8101711; (larval stage, immunohistochemistry) PMID:8101711
- KCNQ (KCNQ potassium channel): (third instar larval stage, in situ reporter) PMID:23209695
- lap (like-AP180): (larval stage, immunohistochemistry) PMID:19640479; (larval stage, immunohistochemistry) PMID:9883738
- Liprin-alpha (Liprin-alpha): (larval stage, immunohistochemistry) PMID:11931739
- nSyb (neuronal Synaptobrevin): (larval stage, immunohistochemistry) PMID:7546745; (embryonic stage, immunohistochemistry) PMID:9482790
- Orc3 (Origin recognition complex subunit 3): (third instar larval stage, immunohistochemistry) PMID:10402193
- shi (shibire): (wandering third instar larval stage, immunohistochemistry) PMID:19059483; (larval stage, immunohistochemistry) PMID:19640479; 2 more
- sif (still life): (third instar larval stage, immunohistochemistry) PMID:8999801
- Slob (Slowpoke binding protein): (larval stage, immunohistochemistry) PMID:21282401
- Smn (survival motor neuron): (third instar larval stage, immunohistochemistry) PMID:18791638
- stan (starry night): (embryonic stage 17(ii), immunohistochemistry) PMID:17321750
- stnB (stoned B): (larval stage, immunohistochemistry) PMID:19640479
- Synd (Syndapin): (wandering third instar larval stage, immunohistochemistry) PMID:19059483
- Syt1 (Synaptotagmin 1): (second instar larval stage, immunohistochemistry) PMID:8229205; (larval stage, immunohistochemistry) PMID:8269841; 4 more
- Syx1A (Syntaxin 1A): (larval stage, immunohistochemistry) PMID:7546745; (embryonic stage, immunohistochemistry) PMID:7834751
- Ube3a (Ubiquitin protein ligase E3A): (third instar larval stage, immunohistochemistry) PMID:27232889
- wg (wingless): (third instar larval stage, immunohistochemistry) PMID:12419243

Further genes annotated to more specific terms (94):
- Akt (Akt kinase)
- Alk (Anaplastic lymphoma kinase)
- Amph (Amphiphysin)
- aPKC (atypical protein kinase C)
- arr (arrow)
- baz (bazooka)
- beta-Spec (beta Spectrin)
- bon (bonus)
- brp (bruchpilot)
- Bsg (Basigin)
- Burs (Bursicon)
- cac (cacophony)
- cact (cactus)
- CadN (Cadherin-N)
- Cadps (Calcium-dependent secretion activator)
- CASK (CASK)
- Cbp53E (Calbindin 53E)
- Cip4 (Cdc42-interacting protein 4)
- Clc (Clathrin light chain)
- comt (comatose)
- conv (convoluted)
- cora (coracle)
- Cul5 (Cullin 5)
- Cyfip (Cytoplasmic FMR1 interacting protein)
- Dg (Dystroglycan)
- dia (diaphanous)
- DIP-gamma (Dpr-interacting protein gamma)
- dl (dorsal)
- dlg1 (discs large 1)
- dlp (dally-like)
- drd (drop dead)
- drpr (draper)
- Dys (Dystrophin)
- Eaat1 (Excitatory amino acid transporter 1)
- egr (eiger)
- Fas2 (Fasciclin 2)
- futsch (futsch)
- gbb (glass bottom boat)
- GluRIIA (Glutamate receptor IIA)
- GluRIIB (Glutamate receptor IIB)
- GluRIIC (Glutamate receptor IIC)
- GluRIID (Glutamate receptor IID)
- Hip14 (Huntingtin-interacting protein 14)
- Hsc70-4 (Heat shock protein 70 cognate 4)
- ICA69 (Islet cell autoantigen 69 kDa)
- Impbeta11 (Importin beta11)
- Ip6k (Inositol hexakisphosphate kinase)
- jeb (jelly belly)
- JhI-21 (Juvenile hormone Inducible-21)
- kis (kismet)
- kuz (kuzbanian)
- l(2)gl (lethal (2) giant larvae)
- Mad (Mothers against dpp)
- metro (menage a trois)
- mir-1000 (mir-1000 stem loop)
- Mob4 (MOB kinase activator 4)
- Neto (Neuropilin and tolloid-like)
- Nlg1 (Neuroligin 1)
- Nlg2 (Neuroligin 2)
- nolo (no long nerve cord)
- Nrx-1 (Neurexin 1)
- nwk (nervous wreck)
- Octbeta1R (Octopamine beta1 receptor)
- Pak (p21-activated kinase)
- par-1 (par-1)
- par-6 (par-6)
- PMCA (plasma membrane calcium ATPase)
- Prosap (prosap)
- Rbp (RIM-binding protein)
- RhoGAP100F (Rho GTPase activating protein at 100F)
- Rtnl1 (Reticulon-like1)
- Sap47 (Synapse-associated protein 47kD)
- Sdc (Syndecan)
- slo (slowpoke)
- spartin (spartin)
- spas (spastin)
- stau (staufen)
- Strip (Striatin interacting protein)
- Syb (Synaptobrevin)
- Syngr (Synaptogyrin)
- Synj (Synaptojanin)
- Syx18 (Syntaxin 18)
- Ten-a (Tenascin accessory)
- Ten-m (Tenascin major)
- Tip60 (Tat interactive protein 60kDa)
- tkv (thickveins)
- Tomosyn (tomosyn)
- Tsp42Ef (Tetraspanin 42Ef)
- unc-13 (unc-13)
- veli (veli)
- VGlut (Vesicular glutamate transporter)
- WASp (WASp)
- wit (wishful thinking)
- wrd (well-rounded)
